GO term: vesicle fusion with Golgi apparatus
Species: Canis lupus familiaris
Database: Gene Ontology annotations
Description: The joining of the lipid bilayer membrane around a vesicle to the lipid bilayer membrane around the Golgi.
Identifier: GO:0048280
Parent terms: is a vesicle fusion; is a Golgi organization; part of Golgi vesicle transport
Aspect: biological process
Evidence codes: IBA biological aspect of ancestor; IEA electronic annotation

Genes annotated directly (4):
- A0A8I3RU45: involved in, IBA
- USO1 (USO1 vesicle transport factor): involved in, IEA
- VTI1A (vesicle transport through interaction with t-SNAREs 1A): involved in, IEA
- VTI1B (vesicle transport through interaction with t-SNAREs 1B): involved in, IEA

Genes annotated directly: involved in, IBA; IEA (4):
- LOC119866770 (vesicle transport through interaction with t-SNAREs homolog 1B-like)
- YIPF4 (Yip1 domain family member 4)
- YIPF5 (Yip1 domain family member 5)
- YIPF7 (Yip1 domain family member 7)
